Organism: Canis lupus familiaris
Source: Gene Ontology annotations
Aspect: biological process
Evidence codes: IEA electronic annotation

Genes annotated directly: involved in, IEA (5):
USP15 USP1 USP10 USP47 USP16

GO term: monoubiquitinated protein deubiquitination
The removal of the ubiquitin group from a monoubiquitinated protein.
Identifier: GO:0035520
Synonyms: monoubiquitinated protein deubiquitinylation; monoubiquitinated protein deubiquitylation
Parent terms: is a protein deubiquitination
